Organism: Homo sapiens
Source: Comparative Toxicogenomics Database

Marker or mechanism genes (4):
- NBN (nibrin): PMID 24594932
- XRCC1 (X-ray repair cross complementing 1): PMID 24594932
- IFNA2 (interferon alpha 2): PMID 9234591
- CSF3 (colony stimulating factor 3): PMID 12085204

Disease: Stomatitis
Identifier: MESH:D013280
